# endocannabinoid signaling pathway (GO:0071926)

Organism: Mus musculus
Source: miEAA, GO Annotations indirect mature

microRNAs (9):
mmu-miR-466q, mmu-miR-181d-5p, mmu-miR-3473c, mmu-miR-362-3p, mmu-miR-181c-5p, mmu-miR-181b-5p, mmu-miR-181a-5p, mmu-miR-329-3p, mmu-miR-3059-5p
